Organism: Homo sapiens
Source: miEAA, NPInter mature

microRNAs (3):
hsa-miR-151a-3p, hsa-miR-151b, hsa-miR-3184-3p

microRNA set: NONHSAG003379
